Organism: Mus musculus
Source: Mouse Genome Informatics, Mammalian Phenotype annotations of single-gene genotypes

Genes whose perturbation gives this phenotype (11):
- Psen1 (presenilin 1): Psen1<tm1Pcw>/Psen1<tm1Pcw> PMID:9153393
- Ncstn (nicastrin): Ncstn<tm1Pcw>/Ncstn<tm1Pcw> PMID:12716934
- Dnmt1 (DNA methyltransferase 1): Dnmt1<tm2Enl>/Dnmt1<tm2Enl> PMID:17893328; Dnmt1<tm1Okan>/Dnmt1<tm2Enl> PMID:17893328
- Ripply2 (ripply transcriptional repressor 2): Ripply2<tm1.1Ysa>/Ripply2<tm1.1Ysa> PMID:17360776
- Slc34a2 (solute carrier family 34 (sodium phosphate), member 2): Slc34a2<tm1Khan>/Slc34a2<tm1Khan> PMID:19233126
- Wnt3a (WNT family member 3A): Wnt3a<strtls>/Wnt3a<strtls> PMID:21559415
- Mib1 (MIB E3 ubiquitin protein ligase 1): Mib1<tm1Art>/Mib1<tm1Art> PMID:16061358
- Pdgfra (platelet derived growth factor receptor, alpha polypeptide): Pdgfra<tm2Sor>/Pdgfra<tm2Sor> PMID:9226440; Pdgfra<tm1Sor>/Pdgfra<tm1Sor> PMID:9226440; Pdgfra<tm9(Pdgfra/Fgfr1)Sor>/Pdgfra<tm11(EGFP)Sor> PMID:12748302
- Fgfr1 (fibroblast growth factor receptor 1): Fgfr1<tm5.2Sor>/Fgfr1<tm5.2Sor> PMID:16421190
- Vcl (vinculin): Vcl<tm1Eda>/Vcl<tm1Eda> PMID:9486805
- Kat2a (K(lysine) acetyltransferase 2A): Kat2a<tm2Roth>/Kat2a<tm2Roth> PMID:17325035

Further genes annotated to more specific terms (35):
- T (brachyury, T-box transcription factor T)
- Dhx30 (DExH-box helicase 30)
- Ptk2 (PTK2 protein tyrosine kinase 2)
- Cripto (cripto, EGF-CFC family member)
- Hsd17b12 (hydroxysteroid (17-beta) dehydrogenase 12)
- Rac1 (Rac family small GTPase 1)
- Mthfd1 (methylenetetrahydrofolate dehydrogenase (NADP+ dependent), methenyltetrahydrofolate cyclohydrolase, formyltetrahydrofolate synthase)
- Ddx11 (DEAD/H box helicase 11)
- Scx (scleraxis scleraxis bHLH transcription factor)
- Rbm3 (RNA binding motif (RNP1, RRM) protein 3)
- Amn (amnionless)
- Epb41l5 (erythrocyte membrane protein band 4.1 like 5)
- Fn1 (fibronectin 1)
- Daxx (Fas death domain-associated protein)
- Qki (quaking, KH domain containing RNA binding)
- Mesp2 (mesoderm posterior 2)
- Mdm4 (MDM4 regulator of p53)
- Dctn1 (dynactin 1)
- Palb2 (partner and localizer of BRCA2)
- Cubn (cubilin)
- Gcsh (glycine cleavage system protein H (aminomethyl carrier))
- Elof1 (ELF1 homolog, elongation factor 1)
- Prkci (protein kinase C, iota)
- Rf (rib fusion)
- Poglut1 (protein O-glucosyltransferase 1)
- Pdpk1 (3-phosphoinositide dependent protein kinase 1)
- Tcf7l1 (transcription factor 7 like 1 (T cell specific, HMG box))
- Map4k4 (mitogen-activated protein kinase kinase kinase kinase 4)
- Afdn (afadin, adherens junction formation factor)
- Fgf8 (fibroblast growth factor 8)
- Lefty2 (left-right determination factor 2)
- Plk4 (polo like kinase 4)
- Chrd (chordin)
- Nodal (nodal growth differentiation factor)
- Mesp1 (mesoderm posterior 1)

Phenotype: failure of somite differentiation
disorganized or absent somite tissue or somite pattern in development
Identifier: MP:0001690
Parent terms: is a impaired somite development
Child terms with annotated genes: absent somites (38)
